microRNA set: IMMP1L
Species: Homo sapiens
Database: miEAA, NPInter mature

microRNAs (3):
- hsa-miR-1197
- hsa-miR-125a-3p
- hsa-miR-665
